Relations of Homo sapiens SLC15A3 in MSigDB transcription factor motif sets, through Pathway Commons

SLC15A3 has its expression controlled by IRF1; IRF8; RUNX1.